Organism: Danio rerio
Source: ZFIN single-gene phenotypes, by affected structure or process
Aspect: biological process

Genes whose perturbation gives this phenotype (1):
- ptbp1a (polypyrimidine tract binding protein 1a): (disrupted) ptbp1a<p50ada/p50ada> (TU) ZDB-PUB-090217-11; (disrupted) ptbp1a<p50ada/p50ada> (AB) ZDB-PUB-090217-11

Phenotype: defecation
The expulsion of feces from the rectum.
Identifier: GO:0030421
Parent terms: is a excretion; is a digestive system process
